Organism: Mus musculus
Source: Alliance of Genome Resources disease annotations
Evidence codes: IEA electronic annotation

Associated genes (1):
- Colgalt1 (collagen beta(1-O)galactosyltransferase 1): implicated via orthology, IEA based on COLGALT1 (Hsa)

Disease: brain small vessel disease 3
A brain small vessel disease characterized by impaired basement membrane morphology resulting in increased fragility of cerebral blood vessels and an increased risk of intracranial bleeds of variable severity that has material basis in homozygous or compound heterozygous mutation in the COLGALT1 gene on chromosome 19p13.11.
Identifier: DOID:0112315
Synonyms: BSVD3; COLGALT1-RELATED CONDITION
Parent terms: is a autosomal recessive disease; is a brain small vessel disease
